GO term: monocarboxylic acid transport
Species: Candida albicans SC5314
Database: Gene Ontology annotations
Description: The directed movement of monocarboxylic acids into, out of or within a cell, or between cells, by means of some agent such as a transporter or pore.
Identifier: GO:0015718
Parent terms: is a carboxylic acid transport
Child terms with annotated genes: acetate transport (1); pyruvate transport (2); phosphoenolpyruvate transport (1); allantoate transport (4); lactate transport (2); biotin transport (1); pantothenate transmembrane transport (1); fatty acid transport (4); aldonate transmembrane transport (1); dethiobiotin import across plasma membrane (1)
Aspect: biological process
Evidence codes: IMP mutant phenotype; ISS sequence or structural similarity

Genes annotated directly (7):
- CAALFM_C106510CA (uncharacterized protein): acts upstream of or within, ISS PMID:19055746
- CAALFM_C106980CA (uncharacterized protein): acts upstream of or within, ISS PMID:19055746
- CAALFM_C202580WA (uncharacterized protein): acts upstream of or within, ISS PMID:19055746
- CAALFM_C402510WA (uncharacterized protein): acts upstream of or within, ISS PMID:19055746
- CAALFM_C603540WA (uncharacterized protein): acts upstream of or within, ISS PMID:19055746
- JEN1 (Jen1p): acts upstream of or within, IMP PMID:19968788
- RUT1: acts upstream of or within, ISS PMID:19055746

Further genes annotated to more specific terms (16):
ATO1, CAALFM_C302620CA, CAALFM_C602650CA, CAALFM_CR08610WA, DAL5, DAL52, DAL8, DAL9, FAA4, FAT1, JEN2, PTH1, PXA1, PXA2, SLY41, VHT1
